# amelogenesis imperfecta hypomaturation type 2A3

Organism: Mus musculus
Source: Alliance of Genome Resources disease annotations
Evidence codes: IEA electronic annotation; TAS traceable author statement

An amelogenesis imperfecta caused by homozygous mutation in the WDR72 gene.

Associated genes (1):
- Wdr72 (WD repeat domain 72): implicated via orthology, IEA based on WDR72 (Hsa) | implicated, TAS (Wdr72<tm1a(KOMP)Wtsi>) PMID:25008349

Identifier: DOID:0110061
Synonyms: AI2A3; amelogenesis imperfecta hypomaturation type IIA3; amelogenesis imperfecta type IIA3; WDR72-RELATED DISORDER
Parent terms: is a autosomal recessive disease; is a Amelogenesis Imperfecta Hypomaturation Type
